Gene set: chemical synaptic transmission (GO:0007268)
Species: Danio rerio
Database: FishEnrichr library GO Biological Process 2018
Set type: genes annotated to a Gene Ontology biological process

Genes (51):
- apba1a (amyloid beta precursor protein binding family A member 1a)
- apba1b (amyloid beta precursor protein binding family A member 1b)
- apba2a (amyloid beta precursor protein binding family A member 2a)
- apba2b (amyloid beta precursor protein binding family A member 2b)
- dlg1b (discs large MAGUK scaffold protein 1b)
- dlg4b (discs large MAGUK scaffold protein 4b)
- gabra2a (gamma-aminobutyric acid type A receptor subunit alpha2a)
- gabrr2a (gamma-aminobutyric acid type A receptor subunit rho2a)
- gabrr2b (gamma-aminobutyric acid type A receptor subunit rho2b)
- gabrr3a (gamma-aminobutyric acid type A receptor subunit rho3a)
- glra4a (glycine receptor, alpha 4a)
- glra4b (glycine receptor, alpha 4b)
- grid1a (glutamate ionotropic receptor delta type subunit 1a)
- grid1b (glutamate ionotropic receptor delta type subunit 1b)
- grid2 (glutamate ionotropic receptor delta type subunit 2)
- grik1a (glutamate ionotropic receptor kainate type subunit 1a)
- grik1b (glutamate ionotropic receptor kainate type subunit 1b)
- hrh2b (histamine receptor H2b)
- htr1b (5-hydroxytryptamine receptor 1B)
- htr1d (5-hydroxytryptamine receptor 1D)
- htr1e (5-hydroxytryptamine receptor 1E)
- htr1fa (5-hydroxytryptamine receptor 1Fa)
- htr1fb (5-hydroxytryptamine receptor 1Fb)
- htr2b (5-hydroxytryptamine receptor 2B)
- htr4 (5-hydroxytryptamine receptor 4)
- htr5aa (5-hydroxytryptamine receptor 5Aa)
- htr5ab (5-hydroxytryptamine receptor 5Ab)
- htr6 (5-hydroxytryptamine receptor 6)
- LOC101882451 (neuronal acetylcholine receptor subunit alpha-7)
- LOC562831
- napaa (N-ethylmaleimide-sensitive factor attachment protein, alpha a)
- napab (N-ethylmaleimide-sensitive factor attachment protein, alpha b)
- napba (N-ethylmaleimide-sensitive factor attachment protein, beta a)
- napbb (N-ethylmaleimide-sensitive factor attachment protein, beta b)
- or90h4 (odorant receptor, family 90, subfamily H, member 4)
- or90j1 (odorant receptor, family 90, subfamily J, member 1)
- pdyn (prodynorphin)
- penka (proenkephalin a)
- penkb (proenkephalin b)
- pnoca (prepronociceptin a)
- pnocb (prepronociceptin b)
- rapsn (receptor-associated protein of the synapse, 43kD)
- rimbp2b (RIMS binding protein 2b)
- scrib (scribble planar cell polarity protein)
- si:cabz01090193
- si:ch211-251b21
- si:dkeyp-3f10
- taar19g (trace amine associated receptor 19g)
- taar19s (trace amine associated receptor 19s)
- taar20b1 (trace amine associated receptor 20b1)
- tsen54 (TSEN54 tRNA splicing endonuclease subunit)
